Organism: Homo sapiens
Source: Enrichr library Elsevier Pathway Collection
Set type: genes taking part in a curated pathway
Resource: http://www.transgene.ru/disease-pathways/

Genes (66):
JAK2, PTPRC, NFKBIA, STAT3, CD3E, ICOS, MALT1, IL17A, IRAK1, IL22, CD28, IFNG, MAP3K14, IL12RB1, IL1R1, IL1RAP, CD3G, SMAD3, TYK2, ZAP70, AKT1, IRF4, PLCG1, IL21R, IL18,
IL21, LAT, TGFBR1, CD247, MYD88, CD40LG, IL2RG, IL12B, TRAF6, MAP3K8, CD86, CD3D, JAK1, IL1B, IL6ST, IL17F, IL6R, IL13, PDPK1, FYN, TRB, PRKCQ, CARD11, IRAK4, IL6,
TRA, IL12RB2, MAP3K7, TGFB1, FCER1G, IL23A, JAK3, GRB2, CD4, BCL10, RORC, CD80, GRAP2, LCK, IL23R, MAP3K1

Set: Th17-Cell and Th1 Immune Responsein Psoriatic Arthritis
